GO term: cell wall mannoprotein biosynthetic process
Species: Candida dubliniensis CD36
Database: Gene Ontology annotations
Description: The chemical reactions and pathways resulting in the formation of cell wall mannoproteins, any cell wall protein that contains covalently bound mannose residues.
Identifier: GO:0000032
Synonyms: cell wall mannoprotein anabolism; cell wall mannoprotein biosynthesis; cell wall mannoprotein formation; cell wall mannoprotein synthesis
Parent terms: is a cell wall glycoprotein biosynthetic process
Aspect: biological process
Evidence codes: IEA electronic annotation

Genes annotated directly (3):
- OCH1 (Och1p): acts upstream of or within, IEA
- PMT1 (dolichyl-phosphate-mannose-protein mannosyltransferase): acts upstream of or within, IEA
- PMT4 (dolichyl-phosphate-mannose-protein mannosyltransferase): acts upstream of or within, IEA
